LINC00663 (Homo sapiens): relations recorded in curated interaction databases

LINC00663 interacts with APP (BioGRID) [PMID 21832049]; PLSCR1 (BioGRID) [PMID 16189514]; TRIM55 (BioGRID) [PMID 31391242]; TRIM63 (BioGRID) [PMID 31391242].